# Megacephaly MP:0000434

Organism: Mus musculus
Source: Enrichr library MGI Mammalian Phenotype Level 4 2024
Set type: genes associated with a phenotype
Resource: http://www.informatics.jax.org/

Genes (23):
Slc6a4, Csk, Adgra2, Nfix, Chd8, Hsd17b2, Spag6, Nell1, Hydin, Socs7, Lama5, Aspa, Smarca1, Rsph9, Taok1, Nf1, Dnaaf5, Drc2, Fgfr3, Tmco1, Kcnq2, Magee2, Pten
